ciliary neurotrophic factor receptor activity
Rattus norvegicus, Gene Ontology annotations

Combining with ciliary neurotrophic factor (CNTF) and transmitting the signal from one side of the membrane to the other to initiate a change in cell activity.

Identifier: GO:0004897
Synonyms: CNTF receptor activity
Parent terms: is a cytokine receptor activity
Child terms with annotated genes: leukemia inhibitory factor receptor activity (2)
Aspect: molecular function
Evidence codes: IEA electronic annotation; IMP mutant phenotype; ISO sequence orthology; ISS sequence or structural similarity

Genes annotated directly (4):
- Lifr (LIF receptor subunit alpha): contributes to, ISO
- Il6r (interleukin 6 receptor): contributes to, ISO
- Cntfr (ciliary neurotrophic factor receptor): contributes to, ISO | enables, IMP PMID:8381290; ISS; IEA; ISO
- Il6st (interleukin 6 cytokine family signal transducer): enables, ISO
